# Herpes simplex virus 1 infection (part 2 of 2)

Organism: Homo sapiens
Source: miEAA, KEGG mature

microRNAs, continued:
hsa-miR-4726-3p, hsa-miR-4726-5p, hsa-miR-4727-3p, hsa-miR-4727-5p, hsa-miR-4728-3p, hsa-miR-4728-5p, hsa-miR-4729, hsa-miR-4730, hsa-miR-4731-3p, hsa-miR-4731-5p, hsa-miR-4732-3p, hsa-miR-4732-5p, hsa-miR-4733-3p, hsa-miR-4733-5p, hsa-miR-4734, hsa-miR-4735-3p, hsa-miR-4735-5p, hsa-miR-4736, hsa-miR-4737, hsa-miR-4739, hsa-miR-4740-3p, hsa-miR-4741, hsa-miR-4742-3p, hsa-miR-4742-5p, hsa-miR-4743-3p,
hsa-miR-4744, hsa-miR-4745-3p, hsa-miR-4745-5p, hsa-miR-4746-3p, hsa-miR-4747-3p, hsa-miR-4747-5p, hsa-miR-4748, hsa-miR-4749-3p, hsa-miR-4749-5p, hsa-miR-4751, hsa-miR-4752, hsa-miR-4753-3p, hsa-miR-4753-5p, hsa-miR-4755-3p, hsa-miR-4755-5p, hsa-miR-4756-3p, hsa-miR-4756-5p, hsa-miR-4757-3p, hsa-miR-4757-5p, hsa-miR-4759, hsa-miR-4760-3p, hsa-miR-4760-5p, hsa-miR-4761-3p, hsa-miR-4761-5p, hsa-miR-4762-3p,
hsa-miR-4762-5p, hsa-miR-4763-3p, hsa-miR-4763-5p, hsa-miR-4764-3p, hsa-miR-4764-5p, hsa-miR-4765, hsa-miR-4766-5p, hsa-miR-4767, hsa-miR-4768-3p, hsa-miR-4768-5p, hsa-miR-4769-3p, hsa-miR-4769-5p, hsa-miR-4770, hsa-miR-4771, hsa-miR-4772-3p, hsa-miR-4772-5p, hsa-miR-4773, hsa-miR-4774-3p, hsa-miR-4774-5p, hsa-miR-4775, hsa-miR-4776-3p, hsa-miR-4776-5p, hsa-miR-4777-3p, hsa-miR-4778-3p, hsa-miR-4778-5p,
hsa-miR-4779, hsa-miR-4780, hsa-miR-4781-3p, hsa-miR-4781-5p, hsa-miR-4782-3p, hsa-miR-4782-5p, hsa-miR-4784, hsa-miR-4786-3p, hsa-miR-4786-5p, hsa-miR-4788, hsa-miR-4789-3p, hsa-miR-4789-5p, hsa-miR-4790-3p, hsa-miR-4793-3p, hsa-miR-4793-5p, hsa-miR-4794, hsa-miR-4795-3p, hsa-miR-4795-5p, hsa-miR-4796-3p, hsa-miR-4797-3p, hsa-miR-4797-5p, hsa-miR-4798-3p, hsa-miR-4798-5p, hsa-miR-4799-5p, hsa-miR-4800-5p,
hsa-miR-4801, hsa-miR-4802-3p, hsa-miR-4802-5p, hsa-miR-4803, hsa-miR-4804-3p, hsa-miR-4804-5p, hsa-miR-483-3p, hsa-miR-483-5p, hsa-miR-484, hsa-miR-485-3p, hsa-miR-485-5p, hsa-miR-486-3p, hsa-miR-486-5p, hsa-miR-487a-3p, hsa-miR-487a-5p, hsa-miR-487b-3p, hsa-miR-487b-5p, hsa-miR-488-3p, hsa-miR-488-5p, hsa-miR-489-3p, hsa-miR-490-3p, hsa-miR-490-5p, hsa-miR-491-3p, hsa-miR-491-5p, hsa-miR-492,
hsa-miR-493-3p, hsa-miR-493-5p, hsa-miR-494-3p, hsa-miR-494-5p, hsa-miR-495-3p, hsa-miR-495-5p, hsa-miR-496, hsa-miR-497-3p, hsa-miR-497-5p, hsa-miR-498-5p, hsa-miR-4999-3p, hsa-miR-499a-3p, hsa-miR-499a-5p, hsa-miR-499b-5p, hsa-miR-5000-3p, hsa-miR-5000-5p, hsa-miR-5001-3p, hsa-miR-5001-5p, hsa-miR-5002-3p, hsa-miR-5002-5p, hsa-miR-5003-3p, hsa-miR-5003-5p, hsa-miR-5004-3p, hsa-miR-5004-5p, hsa-miR-5006-3p,
hsa-miR-5006-5p, hsa-miR-5007-3p, hsa-miR-5007-5p, hsa-miR-5008-3p, hsa-miR-5008-5p, hsa-miR-5009-3p, hsa-miR-5009-5p, hsa-miR-500a-3p, hsa-miR-500a-5p, hsa-miR-500b-3p, hsa-miR-500b-5p, hsa-miR-501-3p, hsa-miR-501-5p, hsa-miR-5010-3p, hsa-miR-5010-5p, hsa-miR-5011-3p, hsa-miR-5011-5p, hsa-miR-502-3p, hsa-miR-502-5p, hsa-miR-503-3p, hsa-miR-503-5p, hsa-miR-504-3p, hsa-miR-504-5p, hsa-miR-5047, hsa-miR-505-3p,
hsa-miR-505-5p, hsa-miR-506-3p, hsa-miR-506-5p, hsa-miR-507, hsa-miR-508-3p, hsa-miR-508-5p, hsa-miR-5088-3p, hsa-miR-5089-5p, hsa-miR-509-3-5p, hsa-miR-509-3p, hsa-miR-509-5p, hsa-miR-5093, hsa-miR-5094, hsa-miR-510-3p, hsa-miR-510-5p, hsa-miR-511-3p, hsa-miR-511-5p, hsa-miR-512-3p, hsa-miR-512-5p, hsa-miR-513a-3p, hsa-miR-513a-5p, hsa-miR-513b-3p, hsa-miR-513b-5p, hsa-miR-513c-3p, hsa-miR-513c-5p,
hsa-miR-514a-3p, hsa-miR-514b-3p, hsa-miR-514b-5p, hsa-miR-515-3p, hsa-miR-515-5p, hsa-miR-516a-3p, hsa-miR-516a-5p, hsa-miR-516b-3p, hsa-miR-516b-5p, hsa-miR-517a-3p, hsa-miR-517b-3p, hsa-miR-517c-3p, hsa-miR-5186, hsa-miR-5187-5p, hsa-miR-5189-5p, hsa-miR-518a-5p, hsa-miR-518c-3p, hsa-miR-518c-5p, hsa-miR-518d-5p, hsa-miR-518e-3p, hsa-miR-518e-5p, hsa-miR-518f-3p, hsa-miR-518f-5p, hsa-miR-5190, hsa-miR-5191,
hsa-miR-5192, hsa-miR-5193, hsa-miR-5194, hsa-miR-5195-3p, hsa-miR-5195-5p, hsa-miR-5196-3p, hsa-miR-5196-5p, hsa-miR-5197-3p, hsa-miR-5197-5p, hsa-miR-519a-3p, hsa-miR-519a-5p, hsa-miR-519b-3p, hsa-miR-519b-5p, hsa-miR-519c-3p, hsa-miR-519c-5p, hsa-miR-519d-3p, hsa-miR-519d-5p, hsa-miR-519e-3p, hsa-miR-519e-5p, hsa-miR-520a-3p, hsa-miR-520a-5p, hsa-miR-520b-3p, hsa-miR-520c-3p, hsa-miR-520c-5p, hsa-miR-520d-3p,
hsa-miR-520d-5p, hsa-miR-520e-3p, hsa-miR-520f-3p, hsa-miR-520f-5p, hsa-miR-520g-3p, hsa-miR-520g-5p, hsa-miR-520h, hsa-miR-522-3p, hsa-miR-522-5p, hsa-miR-523-5p, hsa-miR-524-5p, hsa-miR-525-5p, hsa-miR-526a-5p, hsa-miR-526b-3p, hsa-miR-526b-5p, hsa-miR-527, hsa-miR-532-3p, hsa-miR-532-5p, hsa-miR-539-3p, hsa-miR-539-5p, hsa-miR-541-3p, hsa-miR-541-5p, hsa-miR-542-3p, hsa-miR-542-5p, hsa-miR-543,
hsa-miR-544a, hsa-miR-544b, hsa-miR-545-3p, hsa-miR-545-5p, hsa-miR-548a-3p, hsa-miR-548a-5p, hsa-miR-548aa, hsa-miR-548ab, hsa-miR-548ac, hsa-miR-548ad-3p, hsa-miR-548ad-5p, hsa-miR-548ae-3p, hsa-miR-548ae-5p, hsa-miR-548ag, hsa-miR-548ah-3p, hsa-miR-548ah-5p, hsa-miR-548ai, hsa-miR-548aj-3p, hsa-miR-548aj-5p, hsa-miR-548ak, hsa-miR-548am-3p, hsa-miR-548am-5p, hsa-miR-548an, hsa-miR-548ao-3p, hsa-miR-548ao-5p,
hsa-miR-548ap-3p, hsa-miR-548ap-5p, hsa-miR-548aq-3p, hsa-miR-548aq-5p, hsa-miR-548ar-3p, hsa-miR-548ar-5p, hsa-miR-548as-3p, hsa-miR-548as-5p, hsa-miR-548at-3p, hsa-miR-548at-5p, hsa-miR-548au-3p, hsa-miR-548au-5p, hsa-miR-548av-3p, hsa-miR-548av-5p, hsa-miR-548aw, hsa-miR-548ax, hsa-miR-548ay-3p, hsa-miR-548ay-5p, hsa-miR-548az-3p, hsa-miR-548az-5p, hsa-miR-548b-5p, hsa-miR-548ba, hsa-miR-548bb-3p, hsa-miR-548bb-5p, hsa-miR-548c-3p,
hsa-miR-548c-5p, hsa-miR-548d-3p, hsa-miR-548d-5p, hsa-miR-548e-3p, hsa-miR-548e-5p, hsa-miR-548f-3p, hsa-miR-548f-5p, hsa-miR-548g-3p, hsa-miR-548g-5p, hsa-miR-548h-3p, hsa-miR-548h-5p, hsa-miR-548i, hsa-miR-548j-3p, hsa-miR-548j-5p, hsa-miR-548k, hsa-miR-548l, hsa-miR-548m, hsa-miR-548n, hsa-miR-548o-3p, hsa-miR-548o-5p, hsa-miR-548p, hsa-miR-548q, hsa-miR-548s, hsa-miR-548t-3p, hsa-miR-548t-5p,
hsa-miR-548u, hsa-miR-548v, hsa-miR-548w, hsa-miR-548x-3p, hsa-miR-548x-5p, hsa-miR-548y, hsa-miR-548z, hsa-miR-549a-3p, hsa-miR-550a-3-5p, hsa-miR-550a-3p, hsa-miR-550a-5p, hsa-miR-550b-2-5p, hsa-miR-550b-3p, hsa-miR-551b-5p, hsa-miR-552-3p, hsa-miR-552-5p, hsa-miR-555, hsa-miR-556-3p, hsa-miR-556-5p, hsa-miR-557, hsa-miR-5571-3p, hsa-miR-5571-5p, hsa-miR-5579-3p, hsa-miR-5579-5p, hsa-miR-558,
hsa-miR-5580-3p, hsa-miR-5580-5p, hsa-miR-5581-3p, hsa-miR-5581-5p, hsa-miR-5582-3p, hsa-miR-5582-5p, hsa-miR-5583-3p, hsa-miR-5583-5p, hsa-miR-5584-3p, hsa-miR-5584-5p, hsa-miR-5585-3p, hsa-miR-5585-5p, hsa-miR-5586-3p, hsa-miR-5586-5p, hsa-miR-5587-3p, hsa-miR-5587-5p, hsa-miR-5588-3p, hsa-miR-5589-3p, hsa-miR-5589-5p, hsa-miR-559, hsa-miR-5590-3p, hsa-miR-5590-5p, hsa-miR-5591-3p, hsa-miR-5591-5p, hsa-miR-561-3p,
hsa-miR-561-5p, hsa-miR-562, hsa-miR-563, hsa-miR-564, hsa-miR-567, hsa-miR-568, hsa-miR-5680, hsa-miR-5681a, hsa-miR-5681b, hsa-miR-5682, hsa-miR-5683, hsa-miR-5684, hsa-miR-5685, hsa-miR-5687, hsa-miR-5688, hsa-miR-5689, hsa-miR-569, hsa-miR-5690, hsa-miR-5691, hsa-miR-5692a, hsa-miR-5692b, hsa-miR-5692c, hsa-miR-5693, hsa-miR-5694, hsa-miR-5695,
hsa-miR-5696, hsa-miR-5697, hsa-miR-5698, hsa-miR-5699-3p, hsa-miR-570-3p, hsa-miR-570-5p, hsa-miR-5700, hsa-miR-5701, hsa-miR-5702, hsa-miR-5703, hsa-miR-5704, hsa-miR-5706, hsa-miR-5707, hsa-miR-571, hsa-miR-572, hsa-miR-573, hsa-miR-574-5p, hsa-miR-575, hsa-miR-576-3p, hsa-miR-576-5p, hsa-miR-577, hsa-miR-578, hsa-miR-5787, hsa-miR-579-3p, hsa-miR-580-3p,
hsa-miR-580-5p, hsa-miR-581, hsa-miR-582-3p, hsa-miR-582-5p, hsa-miR-583, hsa-miR-584-3p, hsa-miR-584-5p, hsa-miR-585-3p, hsa-miR-585-5p, hsa-miR-586, hsa-miR-587, hsa-miR-588, hsa-miR-589-3p, hsa-miR-589-5p, hsa-miR-590-3p, hsa-miR-590-5p, hsa-miR-591, hsa-miR-593-3p, hsa-miR-595, hsa-miR-597-3p, hsa-miR-599, hsa-miR-600, hsa-miR-601, hsa-miR-603, hsa-miR-604,
hsa-miR-605-3p, hsa-miR-605-5p, hsa-miR-606, hsa-miR-6069, hsa-miR-607, hsa-miR-6071, hsa-miR-6072, hsa-miR-6073, hsa-miR-6074, hsa-miR-6076, hsa-miR-6077, hsa-miR-6078, hsa-miR-6079, hsa-miR-608, hsa-miR-6080, hsa-miR-6081, hsa-miR-6082, hsa-miR-6083, hsa-miR-6084, hsa-miR-6085, hsa-miR-6086, hsa-miR-6088, hsa-miR-6089, hsa-miR-609, hsa-miR-6090,
hsa-miR-610, hsa-miR-611, hsa-miR-612, hsa-miR-6124, hsa-miR-6125, hsa-miR-6126, hsa-miR-6127, hsa-miR-6128, hsa-miR-6129, hsa-miR-613, hsa-miR-6130, hsa-miR-6131, hsa-miR-6132, hsa-miR-6133, hsa-miR-6134, hsa-miR-615-3p, hsa-miR-615-5p, hsa-miR-616-3p, hsa-miR-616-5p, hsa-miR-6165, hsa-miR-618, hsa-miR-619-3p, hsa-miR-619-5p, hsa-miR-620, hsa-miR-622,
hsa-miR-623, hsa-miR-624-3p, hsa-miR-624-5p, hsa-miR-625-3p, hsa-miR-625-5p, hsa-miR-626, hsa-miR-627-3p, hsa-miR-627-5p, hsa-miR-628-3p, hsa-miR-628-5p, hsa-miR-629-3p, hsa-miR-629-5p, hsa-miR-630, hsa-miR-631, hsa-miR-632, hsa-miR-633, hsa-miR-634, hsa-miR-635, hsa-miR-636, hsa-miR-637, hsa-miR-638, hsa-miR-639, hsa-miR-640, hsa-miR-641, hsa-miR-642a-3p,
hsa-miR-642a-5p, hsa-miR-642b-3p, hsa-miR-642b-5p, hsa-miR-643, hsa-miR-644a, hsa-miR-645, hsa-miR-646, hsa-miR-647, hsa-miR-648, hsa-miR-649, hsa-miR-6499-3p, hsa-miR-6499-5p, hsa-miR-650, hsa-miR-6500-3p, hsa-miR-6500-5p, hsa-miR-6501-3p, hsa-miR-6501-5p, hsa-miR-6502-3p, hsa-miR-6502-5p, hsa-miR-6503-3p, hsa-miR-6504-3p, hsa-miR-6504-5p, hsa-miR-6506-3p, hsa-miR-6506-5p, hsa-miR-6507-3p,
hsa-miR-6507-5p, hsa-miR-6508-3p, hsa-miR-6508-5p, hsa-miR-6509-3p, hsa-miR-6509-5p, hsa-miR-651-3p, hsa-miR-651-5p, hsa-miR-6510-3p, hsa-miR-6510-5p, hsa-miR-6511a-3p, hsa-miR-6511a-5p, hsa-miR-6511b-3p, hsa-miR-6511b-5p, hsa-miR-6512-3p, hsa-miR-6512-5p, hsa-miR-6513-3p, hsa-miR-6513-5p, hsa-miR-6514-3p, hsa-miR-6514-5p, hsa-miR-6515-3p, hsa-miR-6516-3p, hsa-miR-6516-5p, hsa-miR-652-3p, hsa-miR-653-3p, hsa-miR-653-5p,
hsa-miR-654-3p, hsa-miR-654-5p, hsa-miR-655-3p, hsa-miR-655-5p, hsa-miR-656-3p, hsa-miR-657, hsa-miR-658, hsa-miR-659-3p, hsa-miR-660-3p, hsa-miR-661, hsa-miR-662, hsa-miR-663a, hsa-miR-663b, hsa-miR-664a-3p, hsa-miR-664a-5p, hsa-miR-664b-3p, hsa-miR-665, hsa-miR-668-5p, hsa-miR-670-3p, hsa-miR-670-5p, hsa-miR-671-5p, hsa-miR-6715a-3p, hsa-miR-6715b-3p, hsa-miR-6715b-5p, hsa-miR-6716-3p,
hsa-miR-6716-5p, hsa-miR-6719-3p, hsa-miR-6720-3p, hsa-miR-6720-5p, hsa-miR-6721-5p, hsa-miR-6722-3p, hsa-miR-6722-5p, hsa-miR-6726-3p, hsa-miR-6726-5p, hsa-miR-6727-3p, hsa-miR-6727-5p, hsa-miR-6728-3p, hsa-miR-6728-5p, hsa-miR-6729-3p, hsa-miR-6729-5p, hsa-miR-6730-3p, hsa-miR-6730-5p, hsa-miR-6731-3p, hsa-miR-6731-5p, hsa-miR-6732-3p, hsa-miR-6732-5p, hsa-miR-6733-3p, hsa-miR-6733-5p, hsa-miR-6734-3p, hsa-miR-6734-5p,
hsa-miR-6735-3p, hsa-miR-6735-5p, hsa-miR-6736-3p, hsa-miR-6736-5p, hsa-miR-6737-3p, hsa-miR-6738-3p, hsa-miR-6738-5p, hsa-miR-6739-3p, hsa-miR-6739-5p, hsa-miR-6740-3p, hsa-miR-6741-3p, hsa-miR-6741-5p, hsa-miR-6742-3p, hsa-miR-6742-5p, hsa-miR-6743-3p, hsa-miR-6743-5p, hsa-miR-6744-3p, hsa-miR-6744-5p, hsa-miR-6745, hsa-miR-6746-5p, hsa-miR-6747-3p, hsa-miR-6748-3p, hsa-miR-6748-5p, hsa-miR-6749-3p, hsa-miR-675-3p,
hsa-miR-675-5p, hsa-miR-6750-3p, hsa-miR-6750-5p, hsa-miR-6751-3p, hsa-miR-6751-5p, hsa-miR-6752-3p, hsa-miR-6752-5p, hsa-miR-6753-3p, hsa-miR-6753-5p, hsa-miR-6754-3p, hsa-miR-6754-5p, hsa-miR-6755-3p, hsa-miR-6755-5p, hsa-miR-6756-3p, hsa-miR-6756-5p, hsa-miR-6757-3p, hsa-miR-6757-5p, hsa-miR-6758-3p, hsa-miR-6758-5p, hsa-miR-6759-3p, hsa-miR-676-5p, hsa-miR-6760-3p, hsa-miR-6760-5p, hsa-miR-6761-5p, hsa-miR-6762-3p,
hsa-miR-6763-5p, hsa-miR-6764-3p, hsa-miR-6764-5p, hsa-miR-6765-3p, hsa-miR-6765-5p, hsa-miR-6766-3p, hsa-miR-6766-5p, hsa-miR-6768-3p, hsa-miR-6768-5p, hsa-miR-6769a-3p, hsa-miR-6769a-5p, hsa-miR-6769b-3p, hsa-miR-6769b-5p, hsa-miR-6770-3p, hsa-miR-6770-5p, hsa-miR-6771-3p, hsa-miR-6771-5p, hsa-miR-6772-3p, hsa-miR-6773-3p, hsa-miR-6774-5p, hsa-miR-6775-3p, hsa-miR-6776-3p, hsa-miR-6776-5p, hsa-miR-6777-3p, hsa-miR-6777-5p,
hsa-miR-6778-3p, hsa-miR-6778-5p, hsa-miR-6779-3p, hsa-miR-6779-5p, hsa-miR-6780a-3p, hsa-miR-6780a-5p, hsa-miR-6780b-3p, hsa-miR-6780b-5p, hsa-miR-6781-3p, hsa-miR-6781-5p, hsa-miR-6782-3p, hsa-miR-6782-5p, hsa-miR-6783-3p, hsa-miR-6783-5p, hsa-miR-6784-3p, hsa-miR-6785-3p, hsa-miR-6785-5p, hsa-miR-6786-5p, hsa-miR-6787-3p, hsa-miR-6787-5p, hsa-miR-6788-3p, hsa-miR-6788-5p, hsa-miR-6789-3p, hsa-miR-6789-5p, hsa-miR-6790-3p,
hsa-miR-6791-3p, hsa-miR-6791-5p, hsa-miR-6792-3p, hsa-miR-6792-5p, hsa-miR-6793-3p, hsa-miR-6794-3p, hsa-miR-6794-5p, hsa-miR-6795-3p, hsa-miR-6795-5p, hsa-miR-6796-3p, hsa-miR-6796-5p, hsa-miR-6797-3p, hsa-miR-6797-5p, hsa-miR-6798-3p, hsa-miR-6799-3p, hsa-miR-6799-5p, hsa-miR-6800-3p, hsa-miR-6800-5p, hsa-miR-6801-3p, hsa-miR-6801-5p, hsa-miR-6802-3p, hsa-miR-6802-5p, hsa-miR-6803-5p, hsa-miR-6804-5p, hsa-miR-6805-3p,
hsa-miR-6805-5p, hsa-miR-6806-3p, hsa-miR-6807-3p, hsa-miR-6807-5p, hsa-miR-6808-5p, hsa-miR-6809-3p, hsa-miR-6809-5p, hsa-miR-6810-3p, hsa-miR-6810-5p, hsa-miR-6811-3p, hsa-miR-6811-5p, hsa-miR-6812-3p, hsa-miR-6813-3p, hsa-miR-6813-5p, hsa-miR-6814-3p, hsa-miR-6814-5p, hsa-miR-6815-3p, hsa-miR-6815-5p, hsa-miR-6817-3p, hsa-miR-6817-5p, hsa-miR-6818-3p, hsa-miR-6818-5p, hsa-miR-6819-3p, hsa-miR-6820-3p, hsa-miR-6820-5p,
hsa-miR-6821-3p, hsa-miR-6821-5p, hsa-miR-6822-3p, hsa-miR-6822-5p, hsa-miR-6823-3p, hsa-miR-6823-5p, hsa-miR-6824-3p, hsa-miR-6824-5p, hsa-miR-6825-3p, hsa-miR-6825-5p, hsa-miR-6826-3p, hsa-miR-6826-5p, hsa-miR-6827-3p, hsa-miR-6827-5p, hsa-miR-6828-3p, hsa-miR-6828-5p, hsa-miR-6829-3p, hsa-miR-6829-5p, hsa-miR-6830-3p, hsa-miR-6830-5p, hsa-miR-6831-5p, hsa-miR-6832-3p, hsa-miR-6832-5p, hsa-miR-6833-3p, hsa-miR-6833-5p,
hsa-miR-6835-3p, hsa-miR-6835-5p, hsa-miR-6836-3p, hsa-miR-6836-5p, hsa-miR-6837-3p, hsa-miR-6837-5p, hsa-miR-6838-3p, hsa-miR-6838-5p, hsa-miR-6839-3p, hsa-miR-6839-5p, hsa-miR-6840-3p, hsa-miR-6841-3p, hsa-miR-6841-5p, hsa-miR-6842-3p, hsa-miR-6842-5p, hsa-miR-6843-3p, hsa-miR-6844, hsa-miR-6845-3p, hsa-miR-6846-3p, hsa-miR-6846-5p, hsa-miR-6847-3p, hsa-miR-6847-5p, hsa-miR-6848-3p, hsa-miR-6848-5p, hsa-miR-6849-3p,
hsa-miR-6849-5p, hsa-miR-6850-3p, hsa-miR-6851-3p, hsa-miR-6851-5p, hsa-miR-6852-3p, hsa-miR-6852-5p, hsa-miR-6853-3p, hsa-miR-6853-5p, hsa-miR-6854-3p, hsa-miR-6854-5p, hsa-miR-6855-3p, hsa-miR-6855-5p, hsa-miR-6856-3p, hsa-miR-6856-5p, hsa-miR-6857-3p, hsa-miR-6857-5p, hsa-miR-6858-3p, hsa-miR-6858-5p, hsa-miR-6859-3p, hsa-miR-6859-5p, hsa-miR-6860, hsa-miR-6861-5p, hsa-miR-6862-3p, hsa-miR-6862-5p, hsa-miR-6864-3p,
hsa-miR-6864-5p, hsa-miR-6865-3p, hsa-miR-6865-5p, hsa-miR-6866-3p, hsa-miR-6866-5p, hsa-miR-6867-3p, hsa-miR-6867-5p, hsa-miR-6868-3p, hsa-miR-6869-5p, hsa-miR-6870-3p, hsa-miR-6870-5p, hsa-miR-6871-3p, hsa-miR-6871-5p, hsa-miR-6872-3p, hsa-miR-6872-5p, hsa-miR-6873-3p, hsa-miR-6873-5p, hsa-miR-6874-3p, hsa-miR-6875-3p, hsa-miR-6876-3p, hsa-miR-6876-5p, hsa-miR-6877-3p, hsa-miR-6877-5p, hsa-miR-6878-3p, hsa-miR-6878-5p,
hsa-miR-6879-3p, hsa-miR-6879-5p, hsa-miR-6880-3p, hsa-miR-6880-5p, hsa-miR-6881-3p, hsa-miR-6881-5p, hsa-miR-6882-3p, hsa-miR-6882-5p, hsa-miR-6883-3p, hsa-miR-6883-5p, hsa-miR-6884-3p, hsa-miR-6884-5p, hsa-miR-6885-3p, hsa-miR-6886-3p, hsa-miR-6887-3p, hsa-miR-6887-5p, hsa-miR-6888-3p, hsa-miR-6888-5p, hsa-miR-6889-3p, hsa-miR-6889-5p, hsa-miR-6890-3p, hsa-miR-6890-5p, hsa-miR-6891-3p, hsa-miR-6891-5p, hsa-miR-6892-3p,
hsa-miR-6892-5p, hsa-miR-6893-3p, hsa-miR-6893-5p, hsa-miR-6894-3p, hsa-miR-6894-5p, hsa-miR-6895-3p, hsa-miR-6895-5p, hsa-miR-7-1-3p, hsa-miR-7-2-3p, hsa-miR-7-5p, hsa-miR-708-3p, hsa-miR-708-5p, hsa-miR-7106-3p, hsa-miR-7106-5p, hsa-miR-7107-3p, hsa-miR-7107-5p, hsa-miR-7108-3p, hsa-miR-7108-5p, hsa-miR-7109-3p, hsa-miR-7109-5p, hsa-miR-7110-3p, hsa-miR-7110-5p, hsa-miR-7111-3p, hsa-miR-7111-5p, hsa-miR-7112-3p,
hsa-miR-7112-5p, hsa-miR-7113-3p, hsa-miR-7113-5p, hsa-miR-7114-3p, hsa-miR-7114-5p, hsa-miR-7150, hsa-miR-7151-3p, hsa-miR-7151-5p, hsa-miR-7152-3p, hsa-miR-7152-5p, hsa-miR-7153-3p, hsa-miR-7153-5p, hsa-miR-7154-3p, hsa-miR-7155-3p, hsa-miR-7155-5p, hsa-miR-7156-3p, hsa-miR-7156-5p, hsa-miR-7157-3p, hsa-miR-7157-5p, hsa-miR-7158-3p, hsa-miR-7158-5p, hsa-miR-7159-3p, hsa-miR-7159-5p, hsa-miR-7160-5p, hsa-miR-7161-3p,
hsa-miR-7161-5p, hsa-miR-7162-3p, hsa-miR-7162-5p, hsa-miR-718, hsa-miR-744-3p, hsa-miR-744-5p, hsa-miR-7515, hsa-miR-758-3p, hsa-miR-758-5p, hsa-miR-759, hsa-miR-760, hsa-miR-761, hsa-miR-762, hsa-miR-764, hsa-miR-765, hsa-miR-766-3p, hsa-miR-766-5p, hsa-miR-767-3p, hsa-miR-767-5p, hsa-miR-769-3p, hsa-miR-769-5p, hsa-miR-770-5p, hsa-miR-7702, hsa-miR-7703, hsa-miR-7704,
hsa-miR-7705, hsa-miR-7706, hsa-miR-7843-3p, hsa-miR-7843-5p, hsa-miR-7844-5p, hsa-miR-7845-5p, hsa-miR-7846-3p, hsa-miR-7847-3p, hsa-miR-7848-3p, hsa-miR-7849-3p, hsa-miR-7850-5p, hsa-miR-7851-3p, hsa-miR-7852-3p, hsa-miR-7853-5p, hsa-miR-7854-3p, hsa-miR-7855-5p, hsa-miR-7856-5p, hsa-miR-7973, hsa-miR-7975, hsa-miR-7976, hsa-miR-7977, hsa-miR-7978, hsa-miR-802, hsa-miR-8052, hsa-miR-8054,
hsa-miR-8055, hsa-miR-8056, hsa-miR-8057, hsa-miR-8058, hsa-miR-8059, hsa-miR-8060, hsa-miR-8061, hsa-miR-8062, hsa-miR-8063, hsa-miR-8064, hsa-miR-8066, hsa-miR-8067, hsa-miR-8068, hsa-miR-8069, hsa-miR-8070, hsa-miR-8071, hsa-miR-8073, hsa-miR-8075, hsa-miR-8076, hsa-miR-8077, hsa-miR-8079, hsa-miR-8080, hsa-miR-8081, hsa-miR-8082, hsa-miR-8083,
hsa-miR-8084, hsa-miR-8085, hsa-miR-8086, hsa-miR-8087, hsa-miR-8089, hsa-miR-8485, hsa-miR-873-3p, hsa-miR-873-5p, hsa-miR-874-3p, hsa-miR-875-3p, hsa-miR-875-5p, hsa-miR-876-3p, hsa-miR-876-5p, hsa-miR-877-3p, hsa-miR-877-5p, hsa-miR-885-3p, hsa-miR-885-5p, hsa-miR-887-3p, hsa-miR-887-5p, hsa-miR-888-5p, hsa-miR-889-3p, hsa-miR-889-5p, hsa-miR-890, hsa-miR-891a-3p, hsa-miR-891a-5p,
hsa-miR-891b, hsa-miR-892a, hsa-miR-892b, hsa-miR-892c-3p, hsa-miR-892c-5p, hsa-miR-9-3p, hsa-miR-9-5p, hsa-miR-920, hsa-miR-922, hsa-miR-924, hsa-miR-92a-1-5p, hsa-miR-92a-2-5p, hsa-miR-92a-3p, hsa-miR-92b-3p, hsa-miR-92b-5p, hsa-miR-93-3p, hsa-miR-93-5p, hsa-miR-933, hsa-miR-934, hsa-miR-935, hsa-miR-936, hsa-miR-937-5p, hsa-miR-938, hsa-miR-939-3p, hsa-miR-939-5p,
hsa-miR-940, hsa-miR-941, hsa-miR-942-3p, hsa-miR-942-5p, hsa-miR-943, hsa-miR-944, hsa-miR-95-5p, hsa-miR-9500, hsa-miR-96-3p, hsa-miR-96-5p, hsa-miR-98-3p, hsa-miR-98-5p, hsa-miR-99a-3p, hsa-miR-99a-5p, hsa-miR-99b-3p, hsa-miR-99b-5p
